Organism: Gallus gallus
Source: Gene Ontology annotations
Aspect: biological process
Evidence codes: IEA electronic annotation; ISS sequence or structural similarity

Genes annotated directly (4):
- BAG2 (BAG cochaperone 2): involved in, IEA
- LOC423176 (astacin like metalloendopeptidase 1): involved in, ISS PMID:22472438
- CCBE1 (collagen and calcium binding EGF domains 1): involved in, IEA
- RHBDD1 (rhomboid domain containing 1): involved in, IEA

Further genes annotated to more specific terms (5):
ANXA2, FGF2, GSN, MELTF, MYH9

GO term: positive regulation of protein processing
Any process that increases the rate, frequency or extent of protein maturation by peptide bond cleavage.
Identifier: GO:0010954
Synonyms: positive regulation of protein maturation by peptide bond cleavage
Parent terms: is a positive regulation of proteolysis; is a regulation of protein processing; is a positive regulation of protein maturation
Regulates: positively regulates protein processing
Child terms with annotated genes: positive regulation of plasminogen activation (3); positive regulation of protein processing in phagocytic vesicle (2)
